Disease: MYH-9 related disease
Species: Caenorhabditis elegans
Database: Alliance of Genome Resources disease annotations
Description: A blood platelet disease that has material basis in mutations in the MYH9 gene. It is characterized by thrombocytopenia, enlarged platelets, sensorineural hearing loss and presenile cataract.
Identifier: DOID:0060651
Synonyms: Alport syndrome with leukocyte inclusions and macrothrombocytopenia; Alport syndrome with macrothrombocytopenia; APSM; autosomal dominant MYH9 spectrum disorders; BDPLT6; bleeding disorder, platelet-type, 6
Parent terms: is a sensorineural hearing loss; is a thrombocytopenia; is a blood platelet disease
Child terms with annotated genes: autosomal dominant nonsyndromic deafness 17 (2)
Evidence codes: IEA electronic annotation

Associated genes (2):
- nmy-1 (Myosin-11): implicated via orthology, IEA based on MYH9 (Hsa), Myh9 (Mmu), zip (Dme) | marker via orthology, IEA based on MYH9 (Hsa)
- nmy-2 (Myosin-11): implicated via orthology, IEA based on MYH9 (Hsa), Myh9 (Mmu), zip (Dme) | marker via orthology, IEA based on MYH9 (Hsa)
